Phenotype: pancreatic duct
Species: Danio rerio
Database: ZFIN single-gene phenotypes, by affected structure or process
Description: Duct that collects and carries secretions of the exocrine pancreas.
Identifier: ZFA:0001372
Parent terms: is a anatomical entity; is a digestive system duct; part of pancreatic system
Child terms with annotated genes: extrapancreatic duct (7); intrapancreatic duct (2); pancreatic ductal cell (2)
Aspect: zebrafish anatomy

Genes whose perturbation gives this phenotype (13):
- cftr (CF transmembrane conductance regulator): (obstructed) cftr<pd1049/pd1049> (AB) ZDB-PUB-150117-5; (dilated) cftr<pd1049/pd1049> (AB) ZDB-PUB-150117-5
- dact2 (dishevelled binding antagonist of beta catenin 2): (hyperplastic) dact2<yu31/yu31> (AB) ZDB-PUB-200128-11
- fgf10a (fibroblast growth factor 10a): (aplastic) fgf10a<tbvbo/tbvbo> ZDB-PUB-070212-11
- her5 (hairy-related 5): (morphology) s854Tg + MO1-her5 ZDB-PUB-080414-12; (morphology) WT + MO1-her5 ZDB-PUB-080414-12
- hhex (hematopoietically expressed homeobox): (absent) hhex<zju16/zju16> ZDB-PUB-181115-13
- med12 (mediator complex subunit 12): (morphology) med12<s432/s432>; s854Tg ZDB-PUB-080414-12; (morphology) med12<s435/s435>; s854Tg ZDB-PUB-080414-12; (morphology) med12<s432/s432> ZDB-PUB-080414-12; 1 more
- met (MET proto-oncogene, receptor tyrosine kinase): (cell migration disrupted) ia3Tg + MO1-met ZDB-PUB-130729-3; (morphology) ia3Tg + MO1-met ZDB-PUB-130729-3; (cell migration disrupted) jh1Tg; m1018Tg + MO1-met ZDB-PUB-130729-3; 1 more
- mid1ip1b (MID1 interacting protein 1b): (epithelial tube formation decreased occurrence) WT + MO1-mid1ip1b ZDB-PUB-180904-2
- nkx2.2a (NK2 homeobox 2a): (aplastic) WT + MO3-nkx2.2a ZDB-PUB-070310-3; (aplastic) WT + MO2-nkx2.2a ZDB-PUB-070310-3
- nol9 (nucleolar protein 9): (absent) nol9<sa1022/sa1022>; jh1Tg ZDB-PUB-151202-3
- ptf1a (pancreas associated transcription factor 1a): (aplastic) WT + MO2-ptf1a + MO3-ptf1a ZDB-PUB-070310-3
- sox9b (SRY-box transcription factor 9b): (malformed) sox9b<fh313/fh313> ZDB-PUB-120430-10; (has fewer parts of type cell) sox9b<fh313/fh313> ZDB-PUB-120430-10; (has fewer parts of type cell) sox9b<fh313/fh313>; s939Tg; um14Tg ZDB-PUB-120702-40; 4 more
- swd: (decreased branchiness) swd<p75fm/p75fm> ZDB-PUB-110103-15

Further genes annotated to more specific terms (6):
- efnb1 (ephrin B1)
- efnb2a (ephrin B2a)
- ephb3b (eph receptor B3b)
- mnx1 (motor neuron and pancreas homeobox 1)
- ppp1r12a (protein phosphatase 1, regulatory subunit 12A)
- septin15 (septin 15)
